hepatocyte differentiation
Canis lupus familiaris, Gene Ontology annotations

The process in which a relatively unspecialized cell acquires the specialized features of a hepatocyte. A hepatocyte is specialized epithelial cell that is organized into interconnected plates called lobules, and is the main structural component of the liver.

Identifier: GO:0070365
Synonyms: liver cell differentiation
Parent terms: is a epithelial cell differentiation; part of liver development
Aspect: biological process
Evidence codes: IBA biological aspect of ancestor; IEA electronic annotation

Genes annotated directly (1):
- PCK1 (phosphoenolpyruvate carboxykinase 1): involved in, IBA; IEA

Genes annotated directly: involved in, IEA (4):
- E2F7 (E2F transcription factor 7)
- E2F8 (E2F transcription factor 8)
- PCK2 (phosphoenolpyruvate carboxykinase 2, mitochondrial)
- PROX1 (prospero homeobox 1)
